# viable elongated vegetative cell (part 1 of 2)

Organism: Schizosaccharomyces pombe
Source: PomBase single-locus phenotype annotations

A cell morphology phenotype in which a vegetative cell is viable and longer than normal, and has a greater length:diameter ratio than normal.

Genes whose perturbation gives this phenotype (312):
- pap1: pap1+ (wild_type, Overexpression, microscopy) PMID:23695302
- gef2: gef2delta (deletion, microscopy) PMID:31041892
- fhl1: fhl1delta (deletion, microscopy) PMID:15777722; fhl1+ (wild_type, Overexpression, microscopy) PMID:23695302
- ste11 (DNA-binding transcription factor Ste11): ste11+ (wild_type, Overexpression, microscopy) PMID:23695302
- nod1: nod1delta (deletion, microscopy) PMID:23349808
- res1: res1- (unknown, Not assayed or wild type, microscopy) PMID:1464317; res1+ (wild_type, Overexpression, microscopy) PMID:23695302
- mkh1: mkh1+ (wild_type, Overexpression, microscopy) PMID:9199286
- ssp1: ssp1delta (deletion, microscopy) PMID:23697806; ssp1delta (deletion, cell growth assay) PMID:10233158
- cig2: cig2delta (deletion, microscopy) PMID:8264644
- rad24 (14-3-3 protein Rad24): rad24+ (wild_type, Overexpression, microscopy) PMID:24451546
- orb6: orb6+ (wild_type, Overexpression, microscopy) PMID:12456722; orb6+ (wild_type, Overexpression, microscopy) PMID:9636183
- spp41: spp41+ (wild_type, Overexpression, microscopy) PMID:23695302
- ppe1: ppe1+ (wild_type, Overexpression, microscopy) PMID:8387356
- plo1: plo1-S402A (amino_acid_mutation, Not assayed or wild type, microscopy) PMID:17952063
- mca1: mca1delta (deletion, microscopy) PMID:23697806
- npp106: npp106delta (deletion, microscopy) PMID:23697806
- SPOM_SPBC17A3.05C: SPBC17A3.05cdelta (deletion, microscopy) PMID:23697806; SPBC17A3.05cdelta (deletion, experimental phenotypic) PMID:25373780
- cdc6: cdc6-ts3 (amino_acid_mutation, Not assayed or wild type, microscopy) PMID:9348105
- sim3: sim3delta (deletion, microscopy) PMID:23697806
- cul3: cul3delta (deletion, microscopy) PMID:9990507
- srw1: ste9-10A (unknown, Not assayed or wild type, microscopy) PMID:10921876; ste9-13A (unknown, Not assayed or wild type, microscopy) PMID:10921876
- cdr1: cdr1-34 (unknown, Not assayed or wild type, microscopy) PMID:3448096; cdr1delta (deletion, microscopy) PMID:23697806; cdr1delta (deletion, microscopy) PMID:7937842; 10 more
- cdc2: cdc2-M35 (amino_acid_mutation, Not assayed or wild type, Other) PMID:6828164; cdc2-M35 (amino_acid_mutation, Not assayed or wild type, microscopy) PMID:7262540; cdc2-M63 (amino_acid_mutation, Not assayed or wild type, Other) PMID:6828164; 3 more
- mus7: mus7delta (deletion, microscopy) PMID:23697806; mus7delta (deletion, microscopy) PMID:17307401
- swi1: swi1delta (deletion, microscopy) PMID:23349636
- fkh2: fkh2-S2A (amino_acid_mutation, Not assayed or wild type, microscopy) PMID:22451489; fkh2delta (deletion, microscopy) PMID:15509866; fkh2delta (deletion, microscopy) PMID:15777722; 1 more
- mob2: mob2+ (wild_type, Overexpression, microscopy) PMID:12456722
- gsf1: gsf1delta (deletion, microscopy) PMID:23311928
- saf1: saf1delta (deletion, microscopy) PMID:23697806
- ssp2: ssp2delta (deletion, microscopy) PMID:25639242
- ell1: ell1delta (deletion, microscopy) PMID:33533152
- brl2: brl2delta (deletion, experimental phenotypic) PMID:25373780
- cdc10: cdc10+ (wild_type, Overexpression, microscopy) PMID:23695302; cdc10+ (wild_type, Overexpression, microscopy) PMID:2777915; cdc10-129 (amino_acid_mutation, Not assayed or wild type, microscopy) PMID:9679144
- psf1: psf1-HBD (fusion_or_chimera, Not assayed or wild type, microscopy) PMID:19109429
- pmt3: pmt3delta (deletion, microscopy) PMID:23697806
- mcs4: mcs4-13 (unknown, Not assayed or wild type, microscopy) PMID:9136929; mcs4::his7 (disruption, Null, microscopy) PMID:11179424; mcs4delta (deletion, microscopy) PMID:23697806; 5 more
- oar2 (3-oxoacyl-): oar2delta (deletion, microscopy) PMID:23697806
- prp17: prp17delta (deletion, microscopy) PMID:15797925
- fbh1: fbh1delta (deletion, microscopy) PMID:23697806
- dbs2 (protein Dbs2): dbs2delta (deletion, microscopy) PMID:27168121
- edc1: edc1delta (deletion, microscopy) PMID:23697806; edc1delta (deletion, microscopy) PMID:27168121
- nse5: nse5delta (deletion, microscopy) PMID:23697806
- tup12: tup12delta (deletion, microscopy) PMID:23697806
- rad50: rad50delta (deletion, microscopy) PMID:23697806; rad50delta (deletion, experimental phenotypic) PMID:25373780; rad50delta (deletion, microscopy) PMID:12944481
- cdc73: cdc73delta (deletion, microscopy) PMID:23697806
- apm1: apm1delta (deletion, microscopy) PMID:23697806
- deb1: deb1+ (wild_type, Overexpression, microscopy) PMID:23695302
- bdp1 (transcription factor TFIIIB complex subunit Bdp1): bdp1+ (wild_type, Overexpression, microscopy) PMID:23695302
- rad54: rad54delta (deletion, microscopy) PMID:23697806
- rep1: rep1+ (wild_type, Overexpression, microscopy) PMID:23695302
- SPOM_SPAC3H8.08C: SPAC3H8.08c+ (wild_type, Overexpression, microscopy) PMID:23695302
- csn1: csn1delta (deletion, microscopy) PMID:23697806
- cph1: cph1delta (deletion, experimental phenotypic) PMID:25373780
- rps1901: rps1901delta (deletion, microscopy) PMID:23697806
- sck2: sck2+ (wild_type, Overexpression, microscopy) PMID:24463365
- shf1: shf1delta (deletion, microscopy) PMID:23697806
- cgs1: cgs1delta (deletion, microscopy) PMID:8832415; cgs1delta (deletion, cell growth assay) PMID:15611161; cgs1-1 (unknown, Not assayed or wild type, microscopy) PMID:7862141
- rad31 (E1 ubiquitin-activating protein Rad31): rad31delta (deletion, microscopy) PMID:23697806
- wat1: wat1delta (deletion, Co-immunoprecipitation experiment) PMID:36481249; wat1-17 (amino_acid_mutation, Not assayed or wild type, Co-immunoprecipitation experiment) PMID:36481249
- dbp7: dbp7delta (deletion, microscopy) PMID:42231506
- rng10 (protein Rng10): rng10delta (deletion, microscopy) PMID:27385337
- nat2: nat2delta (deletion, microscopy) PMID:23697806
- rhp41 (DNA repair protein Rhp41): rhp41delta (deletion, microscopy) PMID:23697806
- paf1: paf1delta (deletion, experimental phenotypic) PMID:25373780
- cdc25: cdc25-M51 (unknown, Not assayed or wild type, microscopy) PMID:7217015; cdc25-22 (amino_acid_mutation, Not assayed or wild type, microscopy) PMID:2004705; cdc25-22 (amino_acid_mutation, Not assayed or wild type, microscopy) PMID:9136929; 6 more
- ccq1: ccq1delta (deletion, microscopy) PMID:23697806; ccq1delta (deletion, experimental phenotypic) PMID:25373780; ccq1delta (deletion, microscopy) PMID:25330395
- swi10: swi10delta (deletion, microscopy) PMID:23697806
- spf1: spf1delta (deletion, microscopy) PMID:23697806; spf1delta (deletion, experimental phenotypic) PMID:25373780
- sfp1: sfp1+ (wild_type, Overexpression, microscopy) PMID:23695302
- bqt4: bqt4+ (wild_type, Overexpression, microscopy) PMID:23695302
- SPOM_SPBC16G5.17: SPBC16G5.17+ (wild_type, Overexpression, microscopy) PMID:23695302
- gdh1: gdh1delta (deletion, microscopy) PMID:23697806
- pho7: pho7+ (wild_type, Overexpression, microscopy) PMID:23695302
- tor1: tor1delta (deletion, microscopy) PMID:17179073; tor1delta (deletion, microscopy) PMID:17952063; tor1delta (deletion, microscopy) PMID:12805221; 3 more
- mik1: mik1+ (wild_type, Overexpression, microscopy) PMID:1706223
- saf5: saf5delta (deletion, microscopy) PMID:23697806
- cwf14: cwf14delta (deletion, microscopy) PMID:23697806; cwf14-1 (disruption, Not assayed or wild type, microscopy) PMID:41227381
- toe2: toe2+ (wild_type, Overexpression, microscopy) PMID:23695302
- orc5: orc5-H37 (amino_acid_mutation, Not assayed or wild type, microscopy) PMID:18414064
- pof3: pof3delta (deletion, microscopy) PMID:23697806; pof3delta (deletion, experimental phenotypic) PMID:25373780
- hob3: hob3delta (deletion, microscopy) PMID:23697806
- rep2: rep2delta (deletion, microscopy) PMID:23697806
- kti12: kti12delta (deletion, microscopy) PMID:23697806; kti12delta (deletion, experimental phenotypic) PMID:25373780
- rad55: rad55delta (deletion, microscopy) PMID:23697806; rad55delta (deletion, experimental phenotypic) PMID:25373780
- ung1: ung1-D142N (amino_acid_mutation, Overexpression, microscopy) PMID:12810074; ung1+ (wild_type, Overexpression, microscopy) PMID:12810074
- elp1: elp1delta (deletion, microscopy) PMID:23697806
- hsp9: hsp9+ (wild_type, Overexpression, microscopy) PMID:22182414
- eng2: eng2+ (wild_type, Overexpression, microscopy) PMID:25040903
- atf31: atf31+ (wild_type, Overexpression, microscopy) PMID:23695302
- skb1: skb1+ (wild_type, Overexpression, microscopy) PMID:8943016; skb1+ (wild_type, Overexpression, microscopy) PMID:9843966
- elp2: elp2delta (deletion, microscopy) PMID:23697806
- trm734: trm734delta (deletion, microscopy) PMID:23697806
- res2: res2+ (wild_type, Overexpression, microscopy) PMID:23695302; res2delta (deletion, microscopy) PMID:35924983; res2delta (deletion, microscopy) PMID:7926774
- cdr2 (serine/threonine protein kinase Cdr2): cdr2delta (deletion, microscopy) PMID:23697806
- tdh1: tdh1delta (deletion, microscopy) PMID:23697806
- sak1: sak1+ (wild_type, Overexpression, microscopy) PMID:23695302
- apl4: apl4delta (deletion, experimental phenotypic) PMID:25373780
- prr1: prr1+ (wild_type, Overexpression, microscopy) PMID:23695302
- wos2 (p23 chaperone protein wos2): wos2delta (deletion, microscopy) PMID:23697806
- ypa1: ypa1delta (deletion, experimental phenotypic) PMID:25373780
- srb10 (mediator complex cyclin-dependent protein kinase subunit Srb10): cdk8-D158A (amino_acid_mutation, Not assayed or wild type, microscopy) PMID:22451489
- elp3: elp3-1 (unknown, Not assayed or wild type, microscopy) PMID:9197411; elp3delta (deletion, microscopy) PMID:23697806; elp3delta (deletion, cell growth assay) PMID:22768388
- lat1: lat1delta (deletion, microscopy) PMID:23697806
- cdc18: cdc18delta107 (partial_amino_acid_deletion, Not assayed or wild type, microscopy) PMID:9177184; cdc18+ (wild_type, Overexpression, microscopy) PMID:12419251; cdc18+ (wild_type, Overexpression, microscopy) PMID:7916658; 2 more
- cuf1: cuf1+ (wild_type, Overexpression, microscopy) PMID:23695302; cuf1delta (deletion, experimental phenotypic) PMID:25373780
- hrq1: hrq1-CDTdelta (partial_amino_acid_deletion, Not assayed or wild type, microscopy) PMID:22064477; hrq1delta (deletion, microscopy) PMID:22064477
- csx1: csx1delta (deletion, experimental phenotypic) PMID:25373780
- tam11 (protein tam11): tam11delta (deletion, microscopy) PMID:21270388
- prw1: prw1delta (deletion, microscopy) PMID:23697806
- moc3: moc3+ (wild_type, Overexpression, microscopy) PMID:23695302
- swd1: swd1delta (deletion, experimental phenotypic) PMID:25373780
- fin1 (NIMA-like serine/threonine protein kinase Fin1): fin1delta (deletion, microscopy) PMID:9490640
- myp2: myo3::ura4+ (disruption, Not assayed or wild type, cell growth assay) PMID:9459302
- pyp2: pyp2-R636K (amino_acid_mutation, Overexpression, microscopy) PMID:7937842; pyp2deltaN(1) (partial_amino_acid_deletion, Overexpression, microscopy) PMID:7937842; pyp2+ (wild_type, Overexpression, microscopy) PMID:7937842; 3 more
- ctp1: ctp1-deltaN60 (partial_amino_acid_deletion, Not assayed or wild type, microscopy) PMID:25580577; ctp1delta (deletion, microscopy) PMID:23697806; ctp1delta (deletion, experimental phenotypic) PMID:25373780; 2 more
- dre4: dre4delta (deletion, microscopy) PMID:23697806
- hsr1: hsr1+ (wild_type, Overexpression, microscopy) PMID:23695302
- mas5: mas5delta (deletion, microscopy) PMID:15797925
- med18: med18delta (deletion, experimental phenotypic) PMID:25373780
- spd2: spd2+ (wild_type, Overexpression, microscopy) PMID:24652833
- rad51 (RecA family recombinase RAD51): rad51delta (deletion, microscopy) PMID:23697806; rad51delta (deletion, microscopy) PMID:19185548
- cdc13: cdc13-245 (amino_acid_mutation, Not assayed or wild type, microscopy) PMID:12023299
- exo70: exo70delta (deletion, microscopy) PMID:23697806
- zip1: zip1+ (wild_type, Overexpression, microscopy) PMID:23695302
- rad57: rad57delta (deletion, microscopy) PMID:23697806; rad57delta (deletion, microscopy) PMID:19185548
- abo1: abo1delta (deletion, microscopy) PMID:23697806; abo1delta (deletion, microscopy) PMID:26582768
- png1: png1delta (deletion, experimental phenotypic) PMID:25373780
- srs2 (UvrD subfamily ATP-dependent DNA helicase): srs2delta (deletion, microscopy) PMID:19205745
- mms1: mms1delta (deletion, microscopy) PMID:23697806; mms1delta (deletion, experimental phenotypic) PMID:25373780
- mcm4: mcm4-KR (amino_acid_mutation, Overexpression, microscopy) PMID:11973289; mcm4-KA (amino_acid_mutation, Overexpression, microscopy) PMID:11973289
- cha4 (transcription factor Cha4): cha4+ (wild_type, Overexpression, microscopy) PMID:23695302
- gos1: gos1delta (deletion, microscopy) PMID:23697806
- prp2: mis11-453 (amino_acid_mutation, Not assayed or wild type, microscopy) PMID:10923022; prp2+ (wild_type, Overexpression, microscopy) PMID:10629038; prp2-C387Y (amino_acid_mutation, Not assayed or wild type, microscopy) PMID:10923022
- fep1: fep1+ (wild_type, Overexpression, microscopy) PMID:23695302
- sfc2: sfc2+ (wild_type, Overexpression, microscopy) PMID:23695302
- spl1: spl1-1 (nucleotide_mutation, Not assayed or wild type, microscopy) PMID:19636559
- rga2: rga2delta (deletion, microscopy) PMID:23697806
- rps802: rps802delta (deletion, microscopy) PMID:23697806
- toe3 (transcription factor): toe3+ (wild_type, Overexpression, microscopy) PMID:23695302
- brc1 (BRCT domain protein Brc1): brc1delta (deletion, microscopy) PMID:20661445; brc1-T643A (amino_acid_mutation, Not assayed or wild type, microscopy) PMID:20661445
- utp502: utp502delta (deletion, microscopy) PMID:23697806; utp502delta (deletion, experimental phenotypic) PMID:25373780
- pep3: pep3delta (deletion, experimental phenotypic) PMID:25373780
- pcc1: pcc1delta (deletion, microscopy) PMID:23697806
- pka1: pka1+ (wild_type, Overexpression, microscopy) PMID:22496451
- uri1: uri1delta (deletion, microscopy) PMID:23697806
- eme1: eme1delta (deletion, microscopy) PMID:23697806
- set1: set1delta (deletion, microscopy) PMID:23697806; set1delta (deletion, experimental phenotypic) PMID:25373780
- wee1: wee1+ (wild_type, Overexpression, microscopy) PMID:9679144; wee1-151-end(deltaN) (partial_amino_acid_deletion, Not assayed or wild type, microscopy) PMID:29514920
- dis1: dis1-288 (unknown, Not assayed or wild type, cell growth assay) PMID:26510788
- iws1: iws1delta (deletion, microscopy) PMID:23697806
- klf1: klf1+ (wild_type, Overexpression, microscopy) PMID:23695302
- npg1: npg1+ (wild_type, Overexpression, microscopy) PMID:25146394
- SPOM_SPAC9G1.07: SPAC9G1.07delta (deletion, microscopy) PMID:23697806
- ypt4: ypt4delta (deletion, microscopy) PMID:28944093
- pol1: pol1-ts11 (amino_acid_mutation, Not assayed or wild type, microscopy) PMID:9693370; pol1-ts13 (partial_amino_acid_deletion, Not assayed or wild type, microscopy) PMID:9693370
- tos4: tos4+ (wild_type, Overexpression, microscopy) PMID:23695302
- slf1: slf1delta (deletion, microscopy) PMID:25009287
- dep1: dep1delta (deletion, experimental phenotypic) PMID:25373780
- upf2: upf2delta (deletion, microscopy) PMID:25552606
- mpn1 (3'-5'-RNA exonuclease Mpn1): mpn1delta (deletion, microscopy) PMID:23697806
- new13: new13delta (deletion, microscopy) PMID:25552606
- cdc27: cdc27-222-372 (partial_amino_acid_deletion, Not assayed or wild type, microscopy) PMID:12124382; cdc27-242-372 (partial_amino_acid_deletion, Not assayed or wild type, microscopy) PMID:12124382; cdc27-282-372 (partial_amino_acid_deletion, Not assayed or wild type, microscopy) PMID:12124382; 6 more
- rpn11 (proteasome regulatory particle lid subunit RPN11): rpn11+ (wild_type, Knockdown, microscopy) PMID:7769002
- lkh1: lkh1+ (wild_type, Overexpression, microscopy) PMID:23376070
- mre11 (Mre11 nuclease): mre11delta (deletion, microscopy) PMID:23697806; mre11delta (deletion, experimental phenotypic) PMID:25373780; mre11delta (deletion, microscopy) PMID:12944481; 3 more
- suc1: suc1-210 (unknown, Not assayed or wild type, microscopy) PMID:16453733; suc1+ (wild_type, Overexpression, microscopy) PMID:3031478; suc1+ (wild_type, Overexpression, microscopy) PMID:16453733; 1 more
- cbp1: cbp1delta (deletion, microscopy) PMID:9024682
- sks2: sks2delta (deletion, microscopy) PMID:9161410
- wis4: wis4delta (deletion, microscopy) PMID:9136929; wis4delta (deletion, microscopy) PMID:9321395; wis4delta (deletion, microscopy) PMID:9450957
- ker1: ker1delta (deletion, microscopy) PMID:23697806
- sal3: sal3delta (deletion, microscopy) PMID:23697806; sal3delta (deletion, experimental phenotypic) PMID:25373780

Identifier: FYPO:0001492
Synonyms: elongated viable vegetative cell; viable elongated cell during vegetative growth
Parent terms: is a elongated vegetative cell; is a viable vegetative cell with abnormal cell shape
Child terms with annotated genes: viable elongated multinucleate vegetative cell (6); viable elongated multiseptate vegetative cell (22); viable thin, elongated vegetative cell (2); viable curved elongated vegetative cell (22); viable branched, elongated vegetative cell (25); viable after spore germination with elongated germ tube (3); viable elongated vegetative cell with swollen medial region (4); viable elongated vegetative cell, elongated upon mitotic entry (38); viable elongated vegetative cell during phosphate starvation (1); viable elongated vegetative cell with increased cell diameter (11); elongated vegetative cell during sulfur starvation (3)
